mmu-miR-222-3p
Mus musculus, Enrichr library miRTarBase 2017

Set type: experimentally supported targets of a microRNA
Resource: http://mirtarbase.mbc.nctu.edu.tw/

Genes (23):
- Ftsj1 (FtsJ RNA 2'-O-methyltransferase 1)
- Fgl2 (fibrinogen-like protein 2)
- Ube2n (ubiquitin-conjugating enzyme E2N)
- Ehd4 (EH-domain containing 4)
- C11ORF52
- Gja1 (gap junction protein, alpha 1)
- Rragd (Ras-related GTP binding D)
- Ubac1 (ubiquitin associated domain containing 1)
- Six4 (sine oculis-related homeobox 4)
- Dennd5b (DENN domain containing 5B)
- Spib (Spi-B transcription factor (Spi-1/PU.1 related))
- Tox4 (TOX high mobility group box family member 4)
- Azi2 (5-azacytidine induced gene 2)
- Xpo7 (exportin 7)
- Tacc1 (transforming, acidic coiled-coil containing protein 1)
- Rs1 (retinoschisis (X-linked, juvenile) 1 (human))
- Arvcf (armadillo repeat gene deleted in velocardiofacial syndrome)
- Kcnk6 (potassium inwardly-rectifying channel, subfamily K, member 6)
- Gata5 (GATA binding protein 5)
- Cdkn1b (cyclin dependent kinase inhibitor 1B)
- Ets1 (Ets proto-oncogene 1, transcription factor)
- Gabpb1 (GA repeat binding protein, beta 1)
- Kit (Kit proto-oncogene receptor tyrosine kinase)
